# Chronic Hepatitis

Organism: Homo sapiens
Source: miEAA, HMDD precursor

microRNAs (3):
hsa-mir-143 hsa-mir-145 hsa-mir-215
